Organism: Homo sapiens
Source: Harmonizome dataset GO Biological Process Annotations 2025
Set type: biological process
Association: gene-biological process associations from curated gene annotations
Measurement: association by literature curation

Genes (10):
QRFP, TBXA2R, ID2, ACE, SPX, OR51E2, GLP1R, ENG, TAC3, CARTPT

Gene set: positive regulation of blood pressure
Any process in which the force of blood traveling through the circulatory system is increased. (Gene Ontology, GO_0045777)
Link: http://amigo.geneontology.org/amigo/term/GO:0045777
